negative regulation of Golgi to plasma membrane protein transport (GO:0042997)
Mus musculus, miEAA, GO Annotations indirect mature

microRNAs (10):
mmu-miR-124-3p, mmu-miR-129-1-3p, mmu-miR-129-2-3p, mmu-miR-1896, mmu-miR-3064-5p, mmu-miR-3085-3p, mmu-miR-3087-3p, mmu-miR-3093-3p, mmu-miR-3470b, mmu-miR-5101
